Organism: Rattus norvegicus
Source: Gene Ontology annotations
Aspect: molecular function
Evidence codes: IBA biological aspect of ancestor; IDA direct assay; IEA electronic annotation

Genes annotated directly (2):
- Smug1 (single-strand-selective monofunctional uracil-DNA glycosylase 1): enables, IDA PMID:12718542
- Nthl1 (nth-like DNA glycosylase 1): enables, IBA; IEA

GO term: oxidized pyrimidine nucleobase lesion DNA N-glycosylase activity
Catalysis of the removal oxidized pyrimidine bases by cleaving the N-C1' glycosidic bond between the oxidized pyrimidine and the deoxyribose sugar. The reaction involves formation of a covalent enzyme-pyrimidine base intermediate. Release of the enzyme and free base by a beta-elimination or a beta, gamma-elimination mechanism results in the cleavage of the DNA backbone 3' of the apyrimidinic (AP) site.
Identifier: GO:0000703
Synonyms: oxidized pyrimidine base lesion DNA N-glycosylase activity
Parent terms: is a oxidized base lesion DNA N-glycosylase activity
